Organism: Homo sapiens
Source: miEAA, miRTarBase mature

microRNAs (7):
hsa-miR-940 hsa-miR-1-3p hsa-miR-193b-3p hsa-miR-92b-3p hsa-miR-760 hsa-miR-744-5p hsa-miR-10a-5p

microRNA set: SYMPK
